Ictalurus furcatus: curated Gene Ontology annotations
Source: UniProt-GOA
Evidence codes: ISS sequence or structural similarity

chemoattractant activity (molecular function, GO:0042056)
- PPIA (Peptidyl-prolyl cis-trans isomerase): enables, ISS

chemokine activity (molecular function, GO:0008009)
- PPIA: enables, ISS

peptide binding (molecular function, GO:0042277)
- CRIP1 (LIM zinc-binding domain-containing protein): enables, ISS

zinc ion binding (molecular function, GO:0008270)
- CRIP1: enables, ISS

cytoplasm (cellular component, GO:0005737)
- CRIP1: located in, ISS
- IF2A (Eukaryotic translation initiation factor 2 subunit 1): located in, ISS

antibacterial innate immune response (biological process, GO:0140367)
- APOA1 (Apolipoprotein A-I): involved in, ISS

cellular response to UV-B (biological process, GO:0071493)
- CRIP1: involved in, ISS

cellular response to antibiotic (biological process, GO:0071236)
- CRIP1: involved in, ISS

defense response to Gram-positive bacterium (biological process, GO:0050830)
- Q4G2S5 (Hepcidin): involved in, ISS

intrinsic apoptotic signaling pathway in response to DNA damage (biological process, GO:0008630)
- CRIP1: involved in, ISS

nitric oxide production involved in inflammatory response (biological process, GO:0002537)
- APOA1: acts upstream of or within positive effect, ISS

positive regulation of macrophage chemotaxis (biological process, GO:0010759)
- PPIA: involved in, ISS

response to zinc ion (biological process, GO:0010043)
- CRIP1: involved in, ISS

skeletal muscle satellite cell migration (biological process, GO:1902766)
- RHOC (Rho-related gtp-binding protein rhoc): involved in, ISS

wound healing, spreading of cells (biological process, GO:0044319)
- RHOC: involved in, ISS
